# Tanycytes

Organism: Mus musculus
Source: PanglaoDB
Organ: Brain
Germ layer: Ectoderm

Canonical markers (27):
Adm Cacna2d2 Ccn2 Cd59a Col23a1 Col25a1 Crym Dio2 Drd2 Fndc3c1 Frzb Gpr50 Igfbp5 Lhx2 Mest Penk Prdx6 Rax Ptn Rgcc Rgs7bp Scn7a Slc16a2 Slc17a8 Sprr1a
Tgfb2 Vcan
